GO term: female gamete generation
Species: Gallus gallus
Database: Gene Ontology annotations
Description: Generation of the female gamete; specialised haploid cells produced by meiosis and along with a male gamete takes part in sexual reproduction.
Identifier: GO:0007292
Parent terms: is a gamete generation
Child terms with annotated genes: female meiotic nuclear division (17); vitellogenesis (2); ovulation (1); oogenesis (35)
Aspect: biological process
Evidence codes: IEA electronic annotation

Genes annotated directly: involved in, IEA (6):
- DCAF13 (DDB1 and CUL4 associated factor 13)
- DMC1 (DNA meiotic recombinase 1)
- LOC107050879 (kinesin heavy chain)
- M1AP (meiosis 1 associated protein)
- MCM8 (minichromosome maintenance 8 homologous recombination repair factor)
- MCM9 (minichromosome maintenance 9 homologous recombination repair factor)

Further genes annotated to more specific terms (47):
- A0A8V0ZJ05
- DDB1 (damage specific DNA binding protein 1)
- HORMAD1 (HORMA domain containing 1)
- HSF2BP (heat shock transcription factor 2 binding protein)
- KMT2D (lysine methyltransferase 2D)
- LOC121107539 (tudor and KH domain containing)
- LOC769510 (uncharacterized LOC769510)
- MEI4 (meiotic double-stranded break formation protein 4)
- MEIKIN (meiotic kinetochore factor)
- MEIOC (meiosis specific with coiled-coil domain)
- MOS (v-mos Moloney murine sarcoma viral oncogene homolog)
- NAIF1 (nuclear apoptosis inducing factor 1)
- NANOS1 (nanos C2HC-type zinc finger 1)
- NANOS3 (nanos C2HC-type zinc finger 3)
- NDC80 (NDC80, kinetochore complex component)
- NPM2 (nucleophosmin/nucleoplasmin 2)
- NPPC (natriuretic peptide C)
- NPR2 (natriuretic peptide receptor 2)
- NRIP1 (nuclear receptor interacting protein 1)
- ORC4 (origin recognition complex subunit 4)
- PCK1 (phosphoenolpyruvate carboxykinase 1)
- PCK2 (phosphoenolpyruvate carboxykinase 2, mitochondrial)
- PLD6 (phospholipase D family member 6)
- PTEN (phosphatase and tensin homolog)
- RAB24 (RAB24, member RAS oncogene family)
- RBM46 (RNA binding motif protein 46)
- RBP4 (retinol binding protein 4)
- REC114 (REC114 meiotic recombination protein)
- SKA3 (spindle and kinetochore associated complex subunit 3)
- SPIRE1 (spire type actin nucleation factor 1)
- SPIRE1L (spire-type actin nucleation factor 1-like)
- SPIRE2 (spire-type actin nucleation factor 2)
- STRA8 (stimulated by retinoic acid 8)
- TDRD1 (tudor domain containing 1)
- TDRD5 (tudor domain containing 5)
- TDRD7 (tudor domain containing 7)
- TDRKH (tudor and KH domain containing)
- TRIP13 (thyroid hormone receptor interactor 13)
- TTR (transthyretin)
- WASHC5 (WASH complex subunit 5)
- WEE2 (WEE2 oocyte meiosis inhibiting kinase)
- YTHDC2 (YTH domain containing 2)
- YTHDF2 (YTH domain family, member 2)
- ZAR1 (zygote arrest 1)
- ZAR1L (zygote arrest 1-like)
- ZP3 (zona pellucida sperm-binding protein 3)
- ZP3L2 (zona pellucida sperm-binding protein 3-like)
